Organism: Homo sapiens
Source: Harmonizome dataset GAD Gene-Disease Associations
Set type: disease
Association: gene-disease associations curated from genetic association studies
Measurement: genetic association by data aggregation from genome-wide association and other genetic association studies

Genes (26):
- CD28 (CD28 molecule)
- CSF2 (colony stimulating factor 2)
- CXCL6 (C-X-C motif chemokine ligand 6)
- GZMA (granzyme A)
- IFNAR2 (interferon alpha and beta receptor subunit 2)
- IL10 (interleukin 10)
- IL13 (interleukin 13)
- IL3 (interleukin 3)
- IL4 (interleukin 4)
- IL5 (interleukin 5)
- IL9 (interleukin 9)
- IRAK4 (interleukin 1 receptor associated kinase 4)
- IRF1 (interferon regulatory factor 1)
- MBL2 (mannose binding lectin 2)
- MUC4 (mucin 4, cell surface associated)
- P4HA2 (prolyl 4-hydroxylase subunit alpha 2)
- PDLIM4 (PDZ and LIM domain 4)
- RAD50 (RAD50 double strand break repair protein)
- SCGB1A1 (secretoglobin family 1A member 1)
- SELL (selectin L)
- SLC22A4 (solute carrier family 22 member 4)
- SLC22A5 (solute carrier family 22 member 5)
- STAT5A (signal transducer and activator of transcription 5A)
- TACR2 (tachykinin receptor 2)
- TAP1 (transporter 1, ATP binding cassette subfamily B member)
- TLR4 (toll like receptor 4)

Gene set: bronchiolitis, viral; respiratory syncytial virus infections
disease cluster belonging to disease group infection (Genetic Association Database)
